G1 to G0 transition
Candida dubliniensis CD36, Gene Ontology annotations

A cell cycle arrest process that results in arrest during G1 phase, whereupon the cell enters a specialized resting state known as G0 or quiescence.

Identifier: GO:0070314
Synonyms: establishment of cell quiescence; G1/G0 transition
Parent terms: is a cell cycle process
Aspect: biological process
Evidence codes: IEA electronic annotation

Genes annotated directly (1):
- GCN2 (serine/threonine-protein kinase): acts upstream of or within, IEA
